Disease: multicentric Castleman disease
Species: Mus musculus
Database: Rat Genome Database disease ontology annotations
Description: A Castleman disease characterized by systemic inflammatory symptoms, polyclonal lymphoproliferation, cytopenias, and multiple organ system dysfunction caused by a cytokine storm often including interleukin-6.
Identifier: DOID:0111152
Synonyms: HHV-8-associated multicentric Castleman disease; HHV8 Multicentric Castleman Disease; Idiopathic multicentric Castleman's disease; KSHV-Associated Multicentric Castleman Disease; KSHV Muticentric Castleman Disease; MCD
Parent terms: is a Castleman disease
Evidence codes: IAGP association of genotype and phenotype; ISO sequence orthology

Genes annotated directly (3):
- Ar (androgen receptor): ISO from ClinVar PMID:28492532
- Cabin1 (calcineurin binding protein 1): IAGP from MouseDO
- Runx1 (runt related transcription factor 1): ISO from ClinVar PMID:25741868

Genes annotated directly: ISO from ClinVar (4):
Mpeg1 Tcf3 Kmt2b Arid2
